Structure: SM1R.ap
Species: Caenorhabditis elegans
Database: Alliance of Genome Resources curated wild-type expression
Description: post-embryonic cell of pedigree SM1R.ap
Identifier: WBbt:0007302
Parent terms: is a post-embryonic cell

Genes expressed here (1):
- dig-1 (Mesocentin): (Nematoda Life Stage, in situ reporter) PMID:16887823
